Term: autoimmune lymphoproliferative syndrome
Species: Homo sapiens
Database: DISEASES (Jensen lab), knowledge channel; confidence from 1 to 5
Description: A hypersensitivity reaction type IV disease that is an inherited disorder in which the body cannot properly regulate the number of immune system cells (lymphocytes). It is characterized by the production of an abnormally large number of lymphocytes. Accumulation of excess lymphocytes results in enlargement of the lymph nodes, the liver, and the spleen.
Identifier: DOID:6688
Synonyms: ALPS; autoimmune lymphoproliferative syndromes; Canale-Smith syndrome
Parent terms: is a lymphoproliferative syndrome; is a hypersensitivity reaction type IV disease; is a autoimmune disease

Genes annotated directly: confidence 5, MedlinePlus (9):
- CASP10 (caspase 10)
- CTLA4 (cytotoxic T-lymphocyte associated protein 4)
- FAS (Fas cell surface death receptor)
- FASLG (Fas ligand)
- KRAS (KRas proto-oncogene, GTPase)
- MAGT1 (magnesium transporter 1)
- NRAS (NRAS proto-oncogene, GTPase)
- PIK3CD (phosphatidylinositol-4,5-bisphosphate 3-kinase catalytic subunit delta)
- STAT3 (signal transducer and activator of transcription 3)
